Organism: Candida albicans SC5314
Source: Gene Ontology annotations
Aspect: biological process
Evidence codes: IBA biological aspect of ancestor

Genes annotated directly (1):
- GRF10 (Grf10p): involved in, IBA

GO term: anterior/posterior axis specification
The establishment, maintenance and elaboration of the anterior/posterior axis. The anterior-posterior axis is defined by a line that runs from the head or mouth of an organism to the tail or opposite end of the organism.
Identifier: GO:0009948
Parent terms: is a axis specification; part of anterior/posterior pattern specification
